Phenotype: decreased renin activity
Species: Mus musculus
Database: Mouse Genome Informatics, Mammalian Phenotype annotations of single-gene genotypes
Description: less than the normal ability of this enzyme to cleave angiotensionogen and create angiotensin I
Identifier: MP:0005583
Synonyms: decreased angiotensionogenase activity; reduced angiotensionogenase activity; reduced renin activity
Parent terms: is a abnormal renin activity

Genes whose perturbation gives this phenotype (3):
- Gata5 (GATA binding protein 5): Gata5<tm1.2Nemr>/Gata5<tm1.2Nemr> PMID:26617239
- Klhl3 (kelch-like 3): Klhl3<tm1.1Slin>/Klhl3<+> PMID:30148674; Klhl3<tm1.1Slin>/Klhl3<tm1.1Slin> PMID:30148674
- Or51e1 (olfactory receptor family 51 subfamily E member 1): Or51e1<tm1Jplu>/Or51e1<tm1Jplu> PMID:38507492
